Disease: Coffin-Siris syndrome 6
Species: Danio rerio
Database: Alliance of Genome Resources disease annotations
Description: A Coffin-Siris syndrome that is characterized by short stature, sparse hair, mild to severe intellectual disability, coarse facial features, and variable behavioral anomalies and that has material basis in heterozygous mutation in the ARID2 gene on chromosome 12q12.
Identifier: DOID:0080297
Synonyms: ARID2-RELATED BAFOPATHY; ARID2-RELATED CONDITION; ARID2-RELATED DISORDERS; CSS6
Parent terms: is a Coffin-Siris syndrome
Evidence codes: IEA electronic annotation

Associated genes (1):
- arid2 (AT-rich interaction domain 2): implicated via orthology, IEA based on ARID2 (Hsa)
